histone methyltransferase binding (GO:1990226)
Mus musculus, miEAA, GO Annotations indirect mature

microRNAs (67):
mmu-miR-1195, mmu-miR-9-5p, mmu-miR-452-3p, mmu-miR-136-5p, mmu-miR-15a-5p, mmu-miR-181a-5p, mmu-miR-149-5p, mmu-miR-466q, mmu-miR-680, mmu-miR-466e-3p, mmu-miR-425-5p, mmu-miR-297a-5p, mmu-miR-690, mmu-miR-665-3p, mmu-miR-5123, mmu-miR-466i-5p, mmu-miR-466k, mmu-miR-759, mmu-miR-466a-3p, mmu-miR-1199-5p, mmu-miR-297b-3p, mmu-miR-342-3p, mmu-miR-24-3p, mmu-miR-3082-5p, mmu-miR-434-3p,
mmu-miR-340-5p, mmu-miR-298-5p, mmu-miR-709, mmu-miR-511-3p, mmu-miR-804, mmu-miR-323-5p, mmu-miR-410-3p, mmu-miR-324-3p, mmu-miR-200a-3p, mmu-miR-155-5p, mmu-let-7b-5p, mmu-miR-203-5p, mmu-miR-185-5p, mmu-miR-3089-5p, mmu-miR-10a-5p, mmu-miR-17-5p, mmu-miR-706, mmu-miR-339-5p, mmu-miR-466l-3p, mmu-miR-10b-5p, mmu-miR-466n-3p, mmu-miR-539-3p, mmu-miR-758-3p, mmu-miR-467f, mmu-miR-297b-5p,
mmu-miR-218-5p, mmu-miR-1896, mmu-miR-466l-5p, mmu-miR-466d-5p, mmu-miR-344d-3p, mmu-miR-363-5p, mmu-miR-466d-3p, mmu-miR-669f-3p, mmu-miR-1843b-5p, mmu-miR-344e-3p, mmu-miR-467g, mmu-miR-297c-5p, mmu-miR-377-3p, mmu-miR-669m-3p, mmu-miR-380-3p, mmu-miR-381-3p, mmu-miR-30e-5p
